Organism: Homo sapiens
Source: Harmonizome dataset GeneRIF Biological Term Annotations
Set type: biological term
Association: gene-biological term associations from literature-supported statements describing functions of genes
Measurement: association by literature curation

Genes (195):
HDC, IL18, RASSF1, PLAU, EGFR, CYP3A4, NID2, FGFR3, PDGFB, MEFV, PROM2, CGB3, PRSS2, CD44, PLG, OFD1, MSLN, VMA21, CXCL9, SLC47A2, ALB, DBI, ETS2, L1CAM, NTN1,
BSG, LEPR, HPD, HSPA4, MMP8, AQP1, HAMP, XDH, LRP2, CUBN, ADIPOQ, PKD1, SFRP2, HMOX1, MT1A, CST3, CDH1, SPP1, ADAM12, IL6, COL1A1, SFRP1, BCKDHA, ENG, SLC22A8,
PKD2, WFDC2, CYP2D6, HSPB1, TNFSF12, STMN1, PDGFD, RBP1, PKHD1, EDN1, MPO, UMOD, CRP, EGF, HEMK2, TWIST1, GOLM1, LCN2, POSTN, SLC22A6, CCL2, TRPM8, PDIA3, MYCL, SFRP5,
EOMES, CTNND1, GGH, BDNF, UPK1B, SLC9A3, S100A1, ERG, KRT20, NPHS1, SFRP4, TPSAB1, TGFBI, CXCL16, TERT, RB1, GSTP1, NPPB, NEWENTRY, SCGB3A2, EN2, F2R, PLAUR, AQP2, CP,
SERPINF2, ACY1, CD40LG, CA9, MSMB, AQP7, CPA3, TIMP2, YWHAB, F2, CD163, SLC12A3, DEK, AVP, PSAP, CDKN2A, FGF21, PLK1, CORIN, PIBF1, UTS2, TP53, CGA, IFNGR1, KLRK1,
SLC2A9, PGF, TF, B2M, RETN, SLC47A1, IL1B, ABCC4, AS3MT, CCN2, MMP9, RNASE2, ZNF154, KNG1, MIR1-2, C3, AMBP, TNFRSF11B, MTHFR, ACADS, SCNN1G, UGT1A1, FBP1, HCRT, NOS3,
AGR2, DAPK1, HP, DBT, TGFB1, CXCL8, IL4R, MIF, CSF1, INHBA, PCA3, ICAM1, FLT1, KRT18, CHI3L1, NGF, LEP, MMP2, FOXP3, CASR, POU4F2, KRAS, CXCL10, S100B, MIR1-1,
HPSE, PRSS1, BIRC5, CYP2A6, BCKDHB, VCAM1, COL18A1, TIMP1, BCL2, VIM, SLC14A1, AZGP1, AHSG, APOA1, HAVCR1, MLH1, LIAS, CNOT12, HOXA9, UCN3

Gene list: urine
Waste material that is secreted by the kidney in vertebrates, is rich in end products of protein metabolism together with salts and pigments, and forms a clear amber and usually slightly acid fluid in mammals but is semisolid in birds and reptiles. (BRENDA Tissue and Enzyme Source Ontology, BTO_0001419)
